# mononuclear cell differentiation

Organism: Xenopus laevis
Source: Gene Ontology annotations
Aspect: biological process
Evidence codes: IEA electronic annotation

The process in which a relatively unspecialized cell acquires the specialized features of a mononuclear cell.

Genes annotated directly (2):
- axl.L (AXL receptor tyrosine kinase L homeolog): acts upstream of or within, IEA
- axl.S (AXL receptor tyrosine kinase S homeolog): acts upstream of or within, IEA

Further genes annotated to more specific terms (7):
rabl3.S batf.L relb.L rag1.L relb.S rag1.S rag2.S

Identifier: GO:1903131
Parent terms: is a leukocyte differentiation
Child terms with annotated genes: lymphocyte differentiation (7); dendritic cell differentiation (1)
